# negative regulation of cellular response to vascular endothelial growth factor stimulus

Organism: Homo sapiens
Source: miEAA, miRPathDB GO Biological process mature

microRNAs (1):
hsa-miR-23a-3p
